Organism: Homo sapiens
Source: Enrichr library Rare Diseases AutoRIF ARCHS4 Predictions
Set type: genes associated with a disease
Resource: https://amp.pharm.mssm.edu/geneshot/

Genes (200):
A2ML1, AADACL2, AADACL3, ABCA12, ADGRF4, AHNAK2, ALDH3B2, ALOX12B, ALOXE3, ALS2CL, ANXA8, ANXA8L1, AQP3, ARHGEF37, ASPRV1, AWAT2, BNC1, BPIFC, C1orf116, CALML3, CALML5, CAPNS2, CARD18, CASP14, CDH3,
CDSN, CERS3, CLCA2, CLDN1, CLTB, CNFN, CNOT12, COL17A1, CPA4, CRCT1, CRYBG2, CST6, CSTA, CTC-518B2.8, CTNND1, CWH43, DCD, DEFB4A, DEFB4B, DGAT2L6, DMKN, DSC1, DSC2, DSC3, DSG1,
DSG3, DSP, DUOXA1, EPS8L1, EVPL, FAM25A, FAT2, FERMT1, FGFBP1, FLG, FLG2, FOXN1, GJB2, GJB3, GJB4, GJB5, GJB6, GLTP, GPR87, GRHL3, HR, IFFO2, IGFL3, IL20RB, IL36G,
IL36RN, IL37, IRF6, IVL, JUP, KCNK7, KCTD11, KLF5, KLK10, KLK13, KLK5, KLK7, KLK8, KPLCE, KPRP, KRT1, KRT10, KRT14, KRT16, KRT16P3, KRT17, KRT2, KRT25, KRT27, KRT5,
KRT6A, KRT6B, KRT6C, KRT75, KRT77, KRT79, KRTDAP, LAD1, LAMA3, LAMB3, LAMC2, LCE1A, LCE1B, LCE1C, LCE1E, LCE1F, LCE2A, LCE2B, LCE2C, LCE2D, LCE3D, LCE3E, LCE6A, LGALS7, LGALS7B,
LORICRIN, LY6D, LY6G6C, LYPD3, MICALL1, NCCRP1, NDRG1, NECTIN1, PERP, PGLYRP3, PGLYRP4, PI3, PKP1, PKP3, PLA2G2F, PLA2G4E, PLA2G4F, PLCH2, PNLIPRP3, POF1B, PPL, PSAPL1, PSORS1C2, PTHLH, RARG,
RDH12, RNASE7, RNF39, RP1-20N18.10, S100A14, S100A7, S100A7A, SACK1B, SACK1C, SACK1G, SBSN, SCEL, SDC1, SDR9C7, SEMA3F, SERINC2, SERPINA12, SERPINB12, SERPINB13, SERPINB4, SERPINB5, SERPINB7, SFN, SH3PXD2A, SLC10A6,
SLURP1, SNX33, SPINK5, SPRR1A, SPRR1B, SPRR2A, SPRR2B, SPRR2D, SPRR2E, SPRR2F, SPRR2G, SPRR4, SULT2B1, TACSTD2, TCHH, TGM1, TGM3, TNS4, TP63, TRIM29, WFDC12, WFDC5, XKRX, ZDHHC5, ZNF750

Gene set: Pachyonychia congenita
